Disease: multiple synostoses syndrome 3
Species: Homo sapiens
Database: Alliance of Genome Resources disease annotations
Description: A multiple synostoses syndrome that is characterized by multiple joint fusions, usually commencing in the hands, conductive deafness, and characteristic facial features, including a broad, tubular-shaped nose and a thin upper vermilion and that has material basis in heterozygous mutation in the FGF9 gene on chromosome 13q12.
Identifier: DOID:0081319
Synonyms: FGF9-RELATED CONDITION; SYNS3
Parent terms: is a multiple synostoses syndrome
Evidence codes: IAGP association of genotype and phenotype

Associated genes (1):
- FGF9 (fibroblast growth factor 9): implicated, IAGP
